# tight junction

Organism: Canis lupus familiaris
Source: Gene Ontology annotations
Aspect: cellular component
Evidence codes: IDA direct assay; IEA electronic annotation; ISS sequence or structural similarity

A cell-cell junction that seals cells together in an epithelium in a way that prevents even small molecules from leaking from one side of the sheet to the other.

Genes annotated directly (8):
- YAP1 (Yes1 associated transcriptional regulator): located in, IDA PMID:21205866; IEA
- WWTR1 (WW domain containing transcription regulator 1): located in, IDA PMID:21205866; IEA
- CRB3 (crumbs cell polarity complex component 3): is active in, IEA
- CLDN2 (claudin 2): located in, IEA; ISS
- TJP1 (tight junction protein 1): located in, IDA (part of kidney epithelial cell) PMID:9531559
- DSG3 (desmoglein 3): located in, IDA PMID:22796473
- PATJ (PATJ crumbs cell polarity complex component): located in, IDA PMID:15738264; IEA
- TJP3 (tight junction protein 3): located in, IDA (part of kidney epithelial cell) PMID:9531559

Genes annotated directly: located in, IEA (21):
- CLDN1 (claudin 1)
- CLDN11 (claudin 11)
- CLDN12 (claudin 12)
- CLDN15 (claudin 15)
- CLDN16 (claudin 16)
- CLDN17 (claudin 17)
- CLDN18 (claudin 18)
- CLDN19 (claudin 19)
- CLDN20 (claudin 20)
- CLDN25 (claudin 25)
- CLDN3 (claudin 3)
- CLDN5 (claudin 5)
- EPHA2 (EPH receptor A2)
- GJA1 (gap junction protein alpha 1)
- ILDR1 (immunoglobulin like domain containing receptor 1)
- JAM2 (junctional adhesion molecule 2)
- JAM3 (junctional adhesion molecule 3)
- LSR (lipolysis stimulated lipoprotein receptor)
- LUZP1 (leucine zipper protein 1)
- MAP3K1 (mitogen-activated protein kinase kinase kinase 1)
- OCLN (occludin)

Further genes annotated to more specific terms (75):
- AMOT (angiomotin)
- AMOTL1 (angiomotin like 1)
- AMOTL2 (angiomotin like 2)
- ANK3 (ankyrin 3)
- APC (APC regulator of WNT signaling pathway)
- ARHGAP17 (Rho GTPase activating protein 17)
- ARHGEF2 (Rho/Rac guanine nucleotide exchange factor 2)
- ASH1L (ASH1 like histone lysine methyltransferase)
- C1QTNF5 (C1q and TNF related 5)
- CCDC85C (coiled-coil domain containing 85C)
- CDH5 (cadherin 5)
- CGN (cingulin)
- CGNL1 (cingulin like 1)
- CLDN10 (claudin 10)
- CLDN14 (claudin 14)
- CLDN24 (claudin 24)
- CLDN4 (claudin 4)
- CLDN6 (claudin 6)
- CLDN7 (claudin 7)
- CLDN8 (claudin 8)
- CLDN9 (claudin 9)
- CLMP (CXADR like membrane protein)
- CTNNB1 (catenin beta 1)
- CXADR (CXADR Ig-like cell adhesion molecule)
- CYTH3 (cytohesin 3)
- DLG1 (discs large MAGUK scaffold protein 1)
- ECT2 (epithelial cell transforming 2)
- EPCAM (epithelial cell adhesion molecule)
- ESAM (endothelial cell adhesion molecule)
- F11R (F11 receptor)
- FRMD4A (FERM domain containing 4A)
- FRMD4B (FERM domain containing 4B)
- FZD5 (frizzled class receptor 5)
- IGSF5 (immunoglobulin superfamily member 5)
- ILDR2 (immunoglobulin like domain containing receptor 2)
- JAML (junction adhesion molecule like)
- LIN7A (lin-7 homolog A, crumbs cell polarity complex component)
- LIN7B (lin-7 homolog B, crumbs cell polarity complex component)
- LIN7C (lin-7 homolog C, crumbs cell polarity complex component)
- LOC482919 (claudin-22)
- MAGI1 (membrane associated guanylate kinase, WW and PDZ domain containing 1)
- MAGI2 (membrane associated guanylate kinase, WW and PDZ domain containing 2)
- MAGI3 (membrane associated guanylate kinase, WW and PDZ domain containing 3)
- MARVELD2 (MARVEL domain containing 2)
- MPDZ (multiple PDZ domain crumbs cell polarity complex component)
- MPP7 (MAGUK p55 scaffold protein 7)
- NPHP1 (nephrocystin 1)
- OCEL1 (occludin/ELL domain containing 1)
- PALS1 (protein associated with LIN7 1, MAGUK p55 family member)
- PARD3 (par-3 family cell polarity regulator)
- PARD3B (par-3 family cell polarity regulator beta)
- PARD6A (par-6 family cell polarity regulator alpha)
- PARD6B (par-6 family cell polarity regulator beta)
- PARD6G (par-6 family cell polarity regulator gamma)
- PDCD6IP (programmed cell death 6 interacting protein)
- POF1B (POF1B actin binding protein)
- POPDC1 (popeye domain cAMP effector 1)
- POPDC2 (popeye domain cAMP effector 2)
- POPDC3 (popeye domain cAMP effector 3)
- PRKCZ (protein kinase C zeta)
- RAB13 (RAB13, member RAS oncogene family)
- RAP2B (RAP2B, member of RAS oncogene family)
- RAP2C (RAP2C, member of RAS oncogene family)
- RPGRIP1L (RPGRIP1 like)
- SH3BP1 (SH3 domain binding protein 1)
- SIPA1L3 (signal induced proliferation associated 1 like 3)
- SYMPK (symplekin scaffold protein)
- TACSTD2 (tumor associated calcium signal transducer 2)
- TBCD (tubulin folding cofactor D)
- TJP2 (tight junction protein 2)
- TRAF4 (TNF receptor associated factor 4)
- UBN1 (ubinuclein 1)
- VAPA (VAMP associated protein A)
- VASP (vasodilator stimulated phosphoprotein)
- WNK4 (WNK lysine deficient protein kinase 4)

Identifier: GO:0070160
Synonyms: occluding cell junction; occluding junction
Parent terms: is a cell-cell junction
Child terms with annotated genes: bicellular tight junction (99); tricellular tight junction (3)
